microRNA set: activation-induced cell death of T cells
Species: Homo sapiens
Database: miEAA, miRPathDB GO Biological process mature

microRNAs (1):
- hsa-miR-99a-5p
